GO term: NAD+ nucleosidase activity, cyclic ADP-ribose generating
Species: Caenorhabditis elegans
Database: Gene Ontology annotations
Description: Catalysis of the reaction: NAD+ + H2O = ADP-D-ribose + nicotinamide + H+, in a two step reaction: first an ADP-ribosyl cyclase reaction to synthesise cyclic ADP-ribose, followed by a cyclic ADP-ribose hydrolase reaction to generate (linear) ADP-ribose.
Identifier: GO:0061809
Synonyms: ADP-ribosyl cyclase/cyclic ADP-ribose hydrolase
Parent terms: is a hydrolase activity, hydrolyzing N-glycosyl compounds
Aspect: molecular function
Evidence codes: IEA electronic annotation

Genes annotated directly (1):
- tir-1 (ADP-ribosyl cyclase/cyclic ADP-ribose hydrolase;NAD(+) hydrolase tir-1;Sterile alpha and TIR motif-containing protein 1): enables, IEA
